Organism: Homo sapiens
Source: ChEA3 tissue library, other lower GI
Content: genes co-expressed with the factor in samples of this tissue

Co-expressed genes (300):
EXPH5, ZNF26, GABPB2, ZNF713, FBXO48, FBXL20, DDX52, ANKRD12, PNPT1, ATXN3, BDP1, NPFFR1, ZNF431, MINDY2, STAU2, HINFP, NEMF, SGK3, USP8, ARID4B, DDX46, ZNF8, SRP19, MPV17L, CASP8,
ODF2L, PTGR2, ZNF844, PPM1K, KIR3DX1, FRMD4B, SLC60A1, TTPAL, ZNF793, RNPC3, NUBPL, EXOC1, RPS6KA5, C3orf62, SAG, FAM177A1, LIN52, MCPH1, HELB, ZBTB25, CFAP97D1, TRAPPC2, DNAL1, GPATCH2, C6orf141,
UPF2, CRPPA, TAF1D, KRCC1, ZNF250, PCBD2, RBM39, SLC35E3, C6orf163, LEO1, SH2D4A, ZNF7, KIF6, PLA2G2C, AVIL, SLTM, RETREG1, CCDC90B, ZBTB8B, ZNF430, RSRC2, MLANA, RASEF, MTO1, TSLIG2,
RPS15AP10, ANKRD18A, ZNF234, ZNF471, MDM4, DRC8, ZNF527, MCF2L2, CTBP2P8, MTREX, PDE6A, KLRD1, DBR1, ZNF684, AP4S1, CCT6A3P, ZNF506, PLCB4, ZNF486, ZCCHC2, ESYT3, TAS2R4, YIPF4, SHTN1, MYLK3,
CLEC4E, ZNF791, RP11-44F14.1, LRRC57, UEVLD, CENATAC, NWD1, ZNF44, MIGA1, THSD7A, C17orf75, CD200, CATSPERB, DHTKD1, SPRYD4, MECOM, MTA3, IFT56, ZNF302, CCDC122, ERC2, LRRC2, NCMAP, AHI1, TBCCD1,
FBXL2, GDPGP1, C15orf40, VPS41, PRP4K, HOOK3, RPP14, GOSR1, ZNF382, OTUD7B, RNF168, EXOSC6, P2RX5-TAX1BP3, CLIP1, RNF180, RP11-383F6.1, CNR2, ZNF383, YTHDC1, MAGI1, ARHGEF38, RSPH3, TSPAN10, ZNF556, ETFBKMT,
LARP1B, POLN, TUT7, CEP112, LDHAL6A, DCDC2, GSTO2, ZNF891, FBXW7, ADGRF1, LRCH3, AGO3, DNAJC25, FBXO22, FAM186A, PCDH17, ALG11, SLFN12L, PRRG4, ZNF397, ZNF100, RHD, CECR2, RP11-346I3.2, ARL17B,
RNF115, TVP23C, PHYHIPL, RP11-390M11.1, PAWR, ZNF273, TMEM68, TATDN2P2, ZNF774, BICD1, DYNC1LI1, ZBTB8A, BBIP1, GPR155, GPAA1P2, ACBD7, LCTL, GRM6, NOX4, TAMM41, CREBRF, TSEN2, METTL2B, SREK1, MAGEA10,
CEP104, HTN3, ADAMTS6, DNAH5, CHMP1B2P, ZNF320, EMCN, AC025335.1, RASGRP3, GUSBP5, FCF1, OLA1P3, RP11-1223D19.1, YPEL1, ESF1, LETM2, CTD-2206N4.4, TEC, ZDHHC13, ZNF667, SH2D3A, RBBP8, PCDHGA8, ZNF264, C2CD3,
RSKR, CEBPZOS, KCNK1, LRRC69, ST20, NUP42, CCDC191, CYP1A2, RPAP3, SEC62, FRMPD1, PROSER2, PDE12, ZNF639, PHACTR4, DCDC1, C5AR2, SIX4, UIMC1, BLOC1S5, ZNF101, ZNF562, AGPAT5, FAM221A, KLK11,
HSPA4L, AC073065.3, PCDHA9, SGO2, SPICE1, PPIAL4G, ZMAT1, F2RL3, ZNF611, DYNC1I2, CFAP251, ZNF329, PLIN5, TRIM72, TATDN3, C8orf34, FUT1, RYR3, PNMA2, TOGARAM2, ARHGEF35, MEFV, NVL, ARHGEF28, DCLRE1C,
RSBN1L, GATAD1, SNX29, WDR31, WBP2NL, DHFR2, TADA2A, RHEX, USP47, FRRS1, PPP1R9A, DTD2, IRX5, SFXN2, SPAG1, ABHD18, RP11-570L14.1, GCNT2, XIAP, ZMYND8, ZNF432, CNKSR3, LRRFIP1, CLDN10, IFT54

Transcription factor: ZBTB43 (zinc finger and BTB domain containing 43)
